# regulation of hematopoietic stem cell differentiation

Organism: Mus musculus
Source: Gene Ontology annotations
Aspect: biological process
Evidence codes: IMP mutant phenotype; ISO sequence orthology; ISS sequence or structural similarity; NAS non-traceable author statement

Any process that modulates the frequency, rate or extent of hematopoietic stem cell differentiation.

Genes annotated directly (9):
- Ap2a2 (adaptor-related protein complex 2, alpha 2 subunit): involved in, NAS PMID:22174158
- Cdk6 (cyclin dependent kinase 6): acts upstream of or within, IMP PMID:25342715
- Eif2ak2 (eukaryotic translation initiation factor 2-alpha kinase 2): involved in, IMP PMID:23403623
- Kat5 (K(lysine) acetyltransferase 5): involved in, IMP PMID:32542325
- Mettl3 (methyltransferase 3, N6-adenosine-methyltransferase complex catalytic subunit): involved in, ISS
- Prkdc (protein kinase, DNA activated, catalytic polypeptide): involved in, IMP PMID:32103174
- Pus7 (pseudouridylate synthase 7): involved in, ISS; ISO
- Setd1a (SET domain containing 1A): involved in, ISO
- Ythdf2 (YTH N6-methyladenosine RNA binding protein 2): involved in, IMP PMID:30065315; IMP PMID:30150673

Further genes annotated to more specific terms (6):
Tmsb4x, Tcf15, Foxc1, N4bp2l2, Nfe2l2, Hspa9

Identifier: GO:1902036
Synonyms: regulation of haematopoietic stem cell differentiation; regulation of haemopoietic stem cell differentiation; regulation of hemopoietic stem cell differentiation
Parent terms: is a regulation of hematopoietic progenitor cell differentiation; is a regulation of stem cell differentiation
Regulates: regulates hematopoietic stem cell differentiation
Child terms with annotated genes: negative regulation of hematopoietic stem cell differentiation (5); positive regulation of hematopoietic stem cell differentiation (1)
